Organism: Sus scrofa
Source: Gene Ontology annotations
Aspect: biological process
Evidence codes: IBA biological aspect of ancestor; IEA electronic annotation

Genes annotated directly (3):
- ATP2A2 (ATPase sarcoplasmic/endoplasmic reticulum Ca2+ transporting 2): involved in, IEA
- SLC8B1 (solute carrier family 8 member B1): involved in, IEA
- TRDN (triadin): involved in, IBA

GO term: regulation of cardiac muscle cell membrane potential
Any process that modulates the establishment or extent of a membrane potential in a cardiac muscle cell (a cardiomyocyte). A membrane potential is the electric potential existing across any membrane arising from charges in the membrane itself and from the charges present in the media on either side of the membrane.
Identifier: GO:0086036
Parent terms: is a regulation of membrane potential
